Gene set: DPY19L4
Species: Homo sapiens
Database: Enrichr library BioPlex 2017
Set type: proteins that physically interact with the named protein or belong to its complex
Resource: http://bioplex.hms.harvard.edu/

Genes (11):
CHRND, HTR2C, HTR3A, MCOLN3, PNLDC1, SLC10A7, SLC17A2, TMPRSS12, UPK1A, VNN2, ZACN
